Organism: Homo sapiens
Source: DisGeNET, all sources
Class: Disease or Syndrome

Score 0.1 to 0.3 (3):
HLA-DPB1, PRTN3, WG

Score below 0.1, mostly text-mined (68):
IL10 CTLA4 SERPINA1 CCR5 IL4 CD28 CRP HLA-DRB1 IFNG IL1B IL2 MPO TGFB1 TNF CD226 PTPN22 ACR AGT BPI SERPINA6 MS4A1 CDK6 CEL ACE DEFB1
DEFB4A DPP4 ELANE FCGR3A FCGR3B FLNB HLA-A IRF5 KRT3 LEPR MDM2 CIITA MIP MMP2 MMP8 NBN NME1 SERPINA5 PDCD1 RING1 RXRB S100A7 XCL1 TGFB2 TIMP1
TIMP3 TLR4 TNFAIP3 TP53 TST USO1 NXF1 SLC27A5 SEC14L2 KRT20 GBA3 NOD2 PARP9 RBM45 DEFB104A SERPINA13P DEFB104B DEFB4B

Disease: Pauci-immune Glomerulonephritis associated with Granulomatosis with Polyangiitis
UMLS: C4050407
